Gene list: fludioxonil
Species: Homo sapiens
Database: Harmonizome dataset CTD Gene-Chemical Interactions
Description: A member of the class of benzodioxoles that is 2,2-difluoro-1,3-benzodioxole substituted at position 4 by a 3-cyanopyrrol-4-yl group. A fungicide seed treatment for control of a range of diseases including Fusarium, Rhizoctonia and Alternaria. (Chemical Entities of Biological Interest Ontology, CHEBI_81763)
Link: http://ctdbase.org/detail.go?type=chem&acc=C108339
Set type: chemical
Association: gene-chemical associations by manual literature curation
Measurement: association by literature curation

Genes (9):
AHR, AR, BCL2, ESR1, H2AX, NR1I2, PARP1, PDCD4, RXRB
